Organism: Mus musculus
Source: Enrichr library Allen Brain Atlas 10x scRNA 2021
Set type: marker genes of a cell type
Resource: https://portal.brain-map.org/

Up-regulated or higher (73):
Abhd17c, Alg10, Ankrd13c, Ap3b2, Ar, Arel1, Arhgef28, Cdc14b, Cdh6, Cds1, Chst2, Cmtm4, Cntfr, Dtd1, Dtx1, Efnb2, Eif2s3x, Ets2, Fbn2, Fndc4, Gmds, Gpd1, Hnrnpll, Hspa13, Inafm2,
Ints6, Ipo5, Irs2, Itga4, Jazf1, Kpna4, Ksr1, Lcorl, Map2k6, Marchf3, Nab1, Ndn, Nexmif, Pacrg, Paqr9, Pdk3, Picalm, Pip4k2a, Pip4k2b, Plekha7, Ranbp9, Rasa1, Rchy1, Rpa1, Rprd1b,
Rps6ka2, Rspo3, Shtn1, Slc25a17, Slc6a15, Slitrk2, Slmap, Smc5, Snx25, Socs2, Spats2l, Synrg, Tas1r1, Tle3, Tmed7, Tmem35a, Tmx3, Tug1, Unc5a, Vma21, Vstm2l, Wscd2, Zfp260

Down-regulated or lower (13):
Cacna1c Ncald Etl4 Dtna Sorbs2 Zeb2 Rapgef4 Nsg1 Atrnl1 Dcc Mef2c Spock1 Rasgef1b

Gene list: Mouse 272 ProS
